Relations of Homo sapiens E2F1 in curated interaction databases, through Pathway Commons (part 1 of 2)

E2F1 interacts with A1BG (BIND) [PMID 8246996]; AAMP (BIND) [PMID 11799067, 15619620]; AATF (BIND) [PMID 12808131]; ABCB10 (BIND) [PMID 12808131]; ABCB6 (BIND) [PMID 12808131]; ABCE1 (BIND) [PMID 12808131]; ABHD2 (BIND) [PMID 11799066, 11799067]; ACAT2 (IntAct) [PMID 34591642]; ACR (BIND) [PMID 11799066, 11799067]; ACTR3 (BIND) [PMID 12808131]; ACYP1 (BIND) [PMID 12808131]; ADAM22 (BIND) [PMID 12808131]; ADAMTS6 (BIND) [PMID 15706352]; ADCY1 (BIND) [PMID 11799067]; ADIPOQ (BIND) [PMID 10766737, 11799067]; AEN (BIND) [PMID 11799066, 11799067]; AFG1L (BIND) [PMID 11799066, 11799067]; AGPS (BIND) [PMID 12808131]; AHR (BioGRID) [PMID 18524851]; AIMP2 (BIND) [PMID 12808131]; AK4 (IntAct) [PMID 34591642]; AKAP12 (BIND) [PMID 11799066, 11799067]; AKR1D1 (BIND) [PMID 12808131]; AKT1 (BIND) [PMID 11799067, 15706352, 15731768]; ALDH8A1 (BIND) [PMID 11799066, 11799067].
E2F1 interacts with ALG5 (BIND) [PMID 12629508]; ALOX5AP (BIND) [PMID 11799067]; AMELX (BIND) [PMID 11799066, 11799067]; ANAPC10 (BIND) [PMID 12808131]; ANAPC11 (BioGRID) [PMID 25368385]; ANAPC5 (BioGRID) [PMID 22580462, 25368385]; ANAPC7 (BioGRID) [PMID 25368385]; ANP32A (IntAct) [PMID 34591642]; AP1B1 (BIND) [PMID 11799066, 11799067]; AP4B1 (BIND) [PMID 12808131]; AP4M1 (BIND) [PMID 12808131]; APC (BIND) [PMID 15706352]; APOA1 (BIND) [PMID 11799067, 15574337]; APP (IntAct) [PMID 32814053]; AR (BIND/BioGRID) [PMID 11799066, 11799067, 22508987]; ARHGAP11A (BIND) [PMID 11799066, 11799067]; ARHGAP4 (BIND) [PMID 11799066, 11799067]; ARHGEF19 (BIND) [PMID 11799066, 11799067, 15706352, 15731768]; ARHGEF39 (BIND) [PMID 11799067]; ARHGEF5 (BIND) [PMID 11799067]; ARHGEF7 (BIND) [PMID 12808131]; ARID3A (BioGRID) [PMID 9780002]; ARID4B (IntAct) [PMID 20195357]; ARNT2 (BIND) [PMID 11799066, 11799067]; ARPC4 (BIND) [PMID 10766737, 11799067].
E2F1 interacts with ARPP19 (BIND) [PMID 12808131]; ASCC2 (BIND) [PMID 11799066, 11799067]; ASF1A (BioGRID) [PMID 23602572]; ASF1B (BIND) [PMID 12808131]; ASH2L (BIND/BioGRID) [PMID 12808131, 17612494]; ASIC2 (BIND) [PMID 10766737, 11799066, 11799067]; ASIC4 (BIND) [PMID 11799067, 15619620]; ASNS (BIND) [PMID 11799067]; ATAD2 (BioGRID) [PMID 20855524]; ATF4 (BIND) [PMID 12808131]; ATF5 (BIND) [PMID 12808131]; ATG12 (BIND) [PMID 12808131]; ATM (BIND/BioGRID/HPRD) [PMID 11459832, 11799067, 12808131, 15574337]; ATP1B1 (BIND) [PMID 11799066, 11799067, 15706352, 15731768]; ATP6AP1 (BIND) [PMID 11799066, 11799067]; ATR (BioGRID/HPRD) [PMID 11459832]; AURKB (BIND) [PMID 10766737, 11799066, 11799067, 12808131]; AZIN1 (BIND) [PMID 12808131]; B3GAT3 (BIND) [PMID 12808131]; BAP1 (IntAct/BioGRID) [PMID 33547197, 35140242]; BARD1 (BIND) [PMID 12808131]; BAZ1B (BIND) [PMID 12808131]; BCCIP (BIND) [PMID 10766737, 11799067]; BCKDHB (BIND) [PMID 12808131]; BCL2 (BIND) [PMID 11799066, 11799067].
E2F1 interacts with BCL2L11 (BIND) [PMID 11799067, 15619620]; BGLAP (BIND) [PMID 11799066, 11799067, 15706352, 15731768]; BID (BIND) [PMID 11799066, 11799067]; BIK (BIND) [PMID 11799066, 11799067]; BIN1 (BioGRID) [PMID 25257171, 30733337]; BIRC2 (BIND/BioGRID) [PMID 11799067, 15574337, 21653699, 28542143, 30359437]; BIRC3 (BIND/BioGRID) [PMID 11799067, 15574337, 21653699]; BIRC5 (BIND) [PMID 10766737, 11799066, 11799067, 15271987]; BLNK (BIND) [PMID 12808131]; BLOC1S1 (BIND) [PMID 12808131]; BMP15 (BIND) [PMID 11799066, 11799067]; BMP4 (BIND) [PMID 12629508]; BNIP1 (BIND) [PMID 15706352]; BPIFB4 (BIND) [PMID 10766737, 11799067]; BRCA1 (BIND/DIP/BioGRID) [PMID 9244350, 12697828, 21880590]; BRCC3 (BIND) [PMID 11799066, 11799067]; BRD2 (BIND/BioGRID/HPRD) [PMID 10965846, 11799066, 11799067, 12808131, 17111193]; BRD4 (BioGRID) [PMID 30554943]; BRD8 (BIND) [PMID 15706352]; BRINP2 (BIND) [PMID 11799066, 11799067, 15706352, 15731768]; BRMS1 (BioGRID) [PMID 14581478]; BTG3 (IntAct) [PMID 17690688]; BTRC (BIND/BioGRID) [PMID 10766737, 11245432, 11799067]; BUB3 (BIND) [PMID 12808131]; C15orf40 (BIND) [PMID 11799066, 11799067].
E2F1 interacts with C1QTNF2 (BIND) [PMID 15706352]; C1orf35 (BIND) [PMID 11799066, 11799067, 15706352, 15731768]; C20orf141 (BIND) [PMID 10766737, 11799067]; C9orf43 (BIND) [PMID 12808131]; CACFD1 (BIND) [PMID 11799067]; CACNB3 (BIND) [PMID 11799066, 11799067]; CACYBP (BIND) [PMID 12808131]; CAD (BIND) [PMID 12808131]; CAGE1 (BIND) [PMID 11799066, 11799067]; CALM1 (BIND) [PMID 12808131]; CALM2 (BIND) [PMID 12808131]; CALM3 (BIND) [PMID 12808131]; CALU (BIND) [PMID 12808131]; CAMK2A (BIND) [PMID 15706352]; CAPZA1 (BIND) [PMID 12808131]; CARM1 (IntAct/DIP) [PMID 16938873]; CASP8AP2 (BIND) [PMID 12808131]; CAV1 (BIND) [PMID 11799067]; CAV2 (BIND) [PMID 11799067]; CBX5 (BIND) [PMID 12629508, 12808131]; CCDC14 (BIND) [PMID 10766737, 11799067]; CCL2 (BIND) [PMID 10766737, 11799066, 11799067]; CCL27 (BIND) [PMID 11799067]; CCN2 (BIND) [PMID 11799066, 11799067]; CCNA1 (BIND/BioGRID/HPRD) [PMID 7969176, 10022926, 16774918].
E2F1 interacts with CCNA2 (BIND/IntAct/BioGRID/HPRD) [PMID 7969176, 8458319, 9199321, 9724724, 10559988, 11799067 and 3 more]; CCNB1 (BIND) [PMID 15706352]; CCND1 (BIND) [PMID 11799067, 15574337]; CCND2 (BIND) [PMID 11799066, 11799067]; CCNE1 (BioGRID) [PMID 12096339]; CCNF (BioGRID) [PMID 31130363]; CCNO (BIND) [PMID 15706352]; CD164 (BIND) [PMID 12808131]; CD2AP (BIND) [PMID 12808131]; CD6 (BIND) [PMID 12808131]; CD79B (BIND) [PMID 12808131]; CD82 (BIND) [PMID 11799067, 15574337]; CDC14B (BIND) [PMID 11799067]; CDC20 (BIND/BioGRID) [PMID 11799066, 11799067, 15706352, 15731768, 20948288, 25368385]; CDC23 (BIND) [PMID 12808131]; CDC25A (BIND) [PMID 12808131]; CDC25B (BIND) [PMID 12808131]; CDC27 (BIND/BioGRID) [PMID 10766737, 11799066, 11799067, 25368385]; CDC6 (BIND/IntAct/BioGRID) [PMID 10766737, 11799066, 11799067, 12808131, 23397142]; CDC7 (BIND) [PMID 12808131]; CDCA3 (BIND) [PMID 11799066, 11799067]; CDH1 (BioGRID) [PMID 20948288]; CDK1 (BIND/BioGRID/HPRD) [PMID 8087847, 9199321, 10766737, 11799067, 12808131]; CDK14 (BIND) [PMID 11799067]; CDK2 (BioGRID/HPRD) [PMID 1530885, 7969176, 8458319, 9199321, 11245432].
E2F1 interacts with CDK3 (HPRD) [PMID 8846921, 11733001]; CDK4 (BIND) [PMID 11799066, 11799067]; CDK7 (BIND/IntAct/BioGRID/HPRD) [PMID 10428966, 15706352, 20106982, 23397142]; CDK8 (IntAct/DIP) [PMID 18794899]; CDKL3 (BIND) [PMID 12808131]; CDKN1A (BIND/BioGRID) [PMID 11799066, 11799067, 15964998]; CDKN1B (BIND) [PMID 11799066, 11799067]; CDKN1C (BioGRID) [PMID 20106982]; CDKN2A (BIND/IntAct/DIP/BioGRID) [PMID 11314038, 11799067, 12082609, 16135794, 20106982, 34591642]; CEBPB (BIND) [PMID 10766737, 11799067]; CEBPD (BIND/BioGRID) [PMID 15674331]; CEBPE (BIND/BioGRID/HPRD) [PMID 12947005]; CEL (BIND) [PMID 11799067]; CELSR1 (BIND) [PMID 11799066, 11799067]; CENPA (BIND) [PMID 12808131]; CENPE (BIND) [PMID 11799067]; CEP250 (BIND) [PMID 10766737, 11799067]; CFL1 (BIND) [PMID 12808131]; CGAS (BIND) [PMID 11799066, 11799067]; CH25H (BIND) [PMID 12808131]; CHEK2 (HPRD) [PMID 12717439]; CHERP (BIND) [PMID 12808131]; CHL1 (IntAct) [PMID 20195357]; CHMP1B (BIND) [PMID 11799066, 11799067]; CITED1 (BIND) [PMID 11799066, 11799067].
E2F1 interacts with CITED2 (BIND) [PMID 11799066, 11799067]; CKLF (BIND) [PMID 12808131]; CKS2 (BIND) [PMID 11799067]; CLASP2 (BIND) [PMID 10766737, 11799067]; CLDN12 (BIND) [PMID 11799067]; CLIC1 (IntAct) [PMID 34591642]; CLN5 (BIND) [PMID 11799067]; CLU (BIND) [PMID 11799067, 15706352]; CNGB3 (BIND) [PMID 11799067, 15706352]; CNOT4 (BIND) [PMID 11799067]; CNOT9 (BIND) [PMID 12808131]; CNPY2 (BIND) [PMID 12808131]; CNR1 (BIND) [PMID 11799066, 11799067]; CNTNAP2 (BIND) [PMID 11799067]; COIL (BIND) [PMID 12808131]; COP1 (BIND) [PMID 11799066, 11799067, 15706352, 15731768]; COPS3 (BIND) [PMID 12808131]; COPZ2 (BIND) [PMID 10766737, 11799066, 11799067]; COX5B (BIND) [PMID 11799067, 15619620]; COX6A1 (BIND) [PMID 12808131]; CPNE1 (BIND) [PMID 10766737, 11799067]; CRAT (BIND) [PMID 11799067]; CREB1 (BIND) [PMID 11799067, 15619620]; CREBBP (BioGRID) [PMID 8932363, 12748276]; CREBZF (BIND) [PMID 12808131].
E2F1 interacts with CREG1 (BIND) [PMID 12808131]; CRIP1 (BIND) [PMID 11799067, 15706352, 15731768]; CSF2 (BIND) [PMID 15706352]; CSNK1A1 (BioGRID) [PMID 19759023]; CSNK1E (BIND) [PMID 11799066, 11799067]; CSNK2A1 (BIND) [PMID 10766737, 11799067]; CSRP1 (BIND) [PMID 11799066, 11799067, 15706352, 15731768]; CSTF1 (BIND) [PMID 12808131]; CSTF3 (BIND) [PMID 11799067, 15574337]; CTAG1B (BIND) [PMID 11799066, 11799067]; CTDSPL (BIND) [PMID 10766737, 11799067]; CTSD (BIND) [PMID 11799067, 15574337]; CUL1 (BioGRID/HPRD) [PMID 10559858]; CUL2 (BioGRID) [PMID 27153550]; CWC27 (BIND/IntAct) [PMID 12629508, 20195357]; CXCL10 (BIND) [PMID 11799067]; CXCL8 (BIND) [PMID 11799067]; CYB5R3 (BIND) [PMID 11799066, 11799067]; CYP19A1 (BIND) [PMID 11799066, 11799067]; CYP1A1 (BIND) [PMID 11799066, 11799067]; CYP24A1 (BIND) [PMID 10766737, 11799067]; CYP27B1 (BIND) [PMID 11799066, 12629508]; CYP3A7 (BIND) [PMID 12808131]; CYP4A11 (BIND) [PMID 11799066, 11799067, 15706352, 15731768]; DAPK1 (BIND) [PMID 11799067].
E2F1 interacts with DARS1 (BIND) [PMID 12808131]; DBF4 (BIND) [PMID 12808131]; DCAF4 (BioGRID) [PMID 30945288]; DCAF5 (IntAct/BioGRID) [PMID 29691401]; DCC (BIND) [PMID 12629508]; DCN (BIND) [PMID 11799066, 11799067]; DDB1 (BioGRID) [PMID 9418871]; DDB2 (BIND/IntAct/BioGRID) [PMID 9418871, 11799067, 12808131, 15574337]; DDX11 (BIND) [PMID 11799066, 11799067]; DDX18 (BIND) [PMID 11799067, 15619620]; DDX3X (BIND) [PMID 11799066, 11799067, 12808131]; DDX3Y (BIND) [PMID 11799067]; DDX5 (BioGRID) [PMID 32939012]; DEGS1 (BIND) [PMID 12808131]; DEPDC5 (BIND) [PMID 11799066, 11799067]; DGKI (BIND) [PMID 12629508]; DHFR (BIND) [PMID 12808131]; DHX8 (BIND) [PMID 10766737, 11799066, 11799067]; DIABLO (BIND/IntAct/BioGRID) [PMID 12808131, 18660514, 30359437]; DKC1 (BIND) [PMID 11799066, 11799067]; DLG2 (BIND) [PMID 11799067, 15574337]; DLGAP5 (BIND) [PMID 11799067, 15706352, 15731768]; DMC1 (BIND) [PMID 11799066, 11799067]; DMTF1 (BIND) [PMID 12808131]; DNALI1 (BIND) [PMID 11799066, 11799067, 15706352, 15731768].
E2F1 interacts with DNASE1L1 (BIND) [PMID 11799066, 11799067]; DNMT1 (BioGRID/HPRD) [PMID 10888886]; DOLK (BIND) [PMID 11799067]; DOLPP1 (BIND) [PMID 11799067]; DPM1 (BIND) [PMID 12808131]; DPY19L1 (IntAct) [PMID 34591642]; DUSP1 (BIND) [PMID 15706352]; DYNC1LI1 (BIND) [PMID 12808131]; E2F2 (BIND/IntAct/BioGRID) [PMID 11799066, 11799067, 12808131, 15706352, 15731768, 24981860 and 1 more]; E2F3 (BIND/IntAct/BioGRID) [PMID 12808131, 20106982, 24981860, 35140242]; E2F4 (BioGRID/HPRD) [PMID 17255939, 24981860]; E2F5 (BioGRID/HPRD) [PMID 17255939, 24981860]; E2F6 (BioGRID/HPRD) [PMID 9689056, 24981860]; EAPP (BIND) [PMID 15716352]; EBAG9 (BIND) [PMID 11799067, 15706352]; EBNA1BP2 (BIND) [PMID 11799066, 11799067, 15706352, 15731768]; EBP (BIND) [PMID 12808131]; EEF1A1 (BIND) [PMID 11799066, 11799067]; EEF1E1 (BIND) [PMID 12808131]; EEF1G (BIND) [PMID 12808131]; EGR1 (BIND) [PMID 15706352]; EGR2 (BIND) [PMID 10766737, 11799067]; EHD1 (BIND) [PMID 11799067, 15574337]; EHD3 (BIND) [PMID 11799067, 15619620]; EIF2S1 (BIND) [PMID 12808131].
E2F1 interacts with EIF3A (BIND) [PMID 12808131]; EIF3C (BIND) [PMID 12629508]; EIF3D (BIND) [PMID 12808131]; EIF3E (BIND) [PMID 12808131]; EIF4ENIF1 (BIND) [PMID 11799066, 11799067]; EIF6 (BIND) [PMID 10766737, 11799067]; ELK1 (BIND) [PMID 11799066, 11799067]; ELN (BIND) [PMID 11799067]; EMC3 (BIND) [PMID 12808131]; EMC4 (BIND) [PMID 11799066, 11799067]; EMD (BIND) [PMID 11799066, 11799067]; EMILIN2 (BIND) [PMID 11799066, 11799067]; EMSY (IntAct/BioGRID) [PMID 35140242]; ENO2 (BIND) [PMID 11799066, 11799067]; ENOPH1 (BIND) [PMID 12808131]; ENPP2 (BIND) [PMID 11799067, 15706352]; ENTPD7 (BIND) [PMID 12808131]; EP300 (BIND/BioGRID) [PMID 9652736, 11799066, 11799067, 15123636, 23001041, 24112038]; EPAS1 (BIND) [PMID 11799067]; EPC1 (BIND/IntAct/BioGRID) [PMID 12808131, 35140242]; EPHA3 (BIND) [PMID 10766737, 11799067]; EPRS1 (IntAct) [PMID 34591642]; ERBB2 (BIND) [PMID 10766737, 11799066, 11799067]; ERC1 (BIND) [PMID 11799066, 11799067]; ERCC3 (BIND/BioGRID) [PMID 9400991, 11799067, 15619620].
E2F1 interacts with ERCC8 (BIND) [PMID 15706352]; ERGIC3 (BIND) [PMID 10766737, 11799067]; ERLIN1 (BIND) [PMID 12808131]; ERO1A (BIND) [PMID 11799067, 15706352, 15731768]; ERVW-1 (BIND) [PMID 11799067]; ESR1 (BioGRID) [PMID 22216287]; EXO1 (BIND) [PMID 12808131]; EXOSC5 (BIND) [PMID 12808131]; EXT1 (BIND) [PMID 11799067, 15706352]; EYA2 (BIND) [PMID 12629508]; EYA4 (BIND) [PMID 12629508]; EZH2 (BioGRID) [PMID 24771265]; EZR (BIND) [PMID 11799066, 11799067]; F7 (BIND) [PMID 11799067]; FAAH (BIND) [PMID 11799066, 11799067, 15706352, 15731768]; FAM120A (IntAct) [PMID 34591642]; FAM3A (BIND) [PMID 11799066, 11799067]; FAS (BIND) [PMID 10766737, 11799067]; FASLG (BIND) [PMID 11799066, 11799067, 15706352, 15731768]; FBXO24 (BIND) [PMID 12808131]; FBXO5 (BIND) [PMID 12808131]; FBXO7 (BIND) [PMID 11799066, 11799067]; FBXO8 (BIND) [PMID 11799067]; FEN1 (BIND) [PMID 12808131]; FERMT1 (IntAct) [PMID 34591642].
E2F1 interacts with FERRY3 (BIND) [PMID 12808131]; FGF1 (BIND) [PMID 15706352]; FGF2 (BIND) [PMID 11799067]; FGF4 (BIND) [PMID 11799067, 15574337]; FGFR1 (BIND) [PMID 11799067, 15706352]; FGFR4 (BIND) [PMID 15706352]; FHIT (BIND) [PMID 10766737, 11799067]; FHL2 (BIND/BioGRID) [PMID 12411495]; FIGNL1 (BIND) [PMID 12808131]; FLI1 (BIND) [PMID 11799067, 15574337]; FLNA (BIND) [PMID 11799066, 11799067]; FLRT1 (BIND) [PMID 11799067, 15574337]; FNTB (BIND) [PMID 12808131]; FOS (BIND) [PMID 11799067, 15706352, 15731768]; FOSL1 (BIND) [PMID 11799067, 15574337]; FOXD1 (BIND) [PMID 15706352]; FOXJ2 (BIND) [PMID 12808131]; FOXN3 (BIND) [PMID 11799067, 15706352, 15731768]; FOXO3 (BIND) [PMID 11799066, 11799067]; FOXP4 (BIND) [PMID 11799066, 11799067]; FSCN1 (IntAct) [PMID 34591642]; FST (BIND) [PMID 15706352]; FXR2 (BIND) [PMID 12808131]; FZD1 (BIND) [PMID 11799067]; FZD8 (BIND) [PMID 10766737, 11799067].
E2F1 interacts with FZR1 (BioGRID) [PMID 22580462, 27903963]; G6PD (BIND) [PMID 11799066, 11799067]; GABPB1 (BioGRID) [PMID 11884602]; GADD45G (BIND) [PMID 11799067]; GAK (BIND) [PMID 12808131]; GAL (BIND) [PMID 11799067, 15574337]; GAL3ST1 (BIND) [PMID 11799066, 11799067]; GALC (BIND) [PMID 12808131]; GALNT10 (BIND) [PMID 15706352]; GALNT11 (BIND) [PMID 11799067]; GAP43 (BIND) [PMID 10766737, 11799067]; GAPDH (BIND) [PMID 11799066, 11799067]; GATAD1 (IntAct/BioGRID) [PMID 35140242]; GBGT1 (BIND) [PMID 11799067]; GCC1 (BIND) [PMID 11799067]; GDI1 (BIND) [PMID 11799066, 11799067]; GEMIN2 (BIND) [PMID 12808131]; GEMIN4 (BIND) [PMID 12808131]; GGH (BIND) [PMID 12808131]; GGNBP2 (BIND) [PMID 10766737, 11799066, 11799067]; GINS1 (BIND) [PMID 12808131]; GINS2 (BIND) [PMID 12808131]; GJA1 (BIND) [PMID 11799066, 11799067]; GJB1 (BIND) [PMID 11799066, 11799067]; GLRA3 (BIND) [PMID 12808131].
E2F1 interacts with GLRX (BIND) [PMID 15706352]; GLRX3 (IntAct) [PMID 34591642]; GMPPA (BIND) [PMID 11799067, 15619620]; GMPS (BIND) [PMID 12629508]; GNPAT (BIND) [PMID 12808131]; GOPC (BIND) [PMID 12808131]; GPATCH11 (IntAct) [PMID 34591642]; GPI (IntAct) [PMID 34591642]; GPS1 (BIND) [PMID 11799066, 11799067]; GPS2 (BIND) [PMID 12629508]; GRAP (BIND) [PMID 12629508]; GRIA3 (BIND) [PMID 11799066, 11799067]; GRID1 (BIND) [PMID 10766737, 11799067]; GRK4 (BIND) [PMID 12808131]; GSG1 (BIND) [PMID 11799066, 11799067]; GSK3B (BioGRID/HPRD) [PMID 18367454]; GSS (IntAct) [PMID 34591642]; GSTO1 (BIND) [PMID 12808131]; GSTP1 (BIND) [PMID 11799067, 15574337]; GTF2E2 (BIND) [PMID 11799067, 15706352]; GTF2H1 (BIND/BioGRID/HPRD) [PMID 9400991, 10428966, 11799067, 15574337]; GTF2H4 (BIND) [PMID 12629508]; GTF3C5 (BIND) [PMID 12808131]; GTPBP1 (BIND) [PMID 12808131]; GYPC (BIND) [PMID 11799067, 15619620].
E2F1 interacts with H1-10 (IntAct) [PMID 34591642]; H1-2 (BIND) [PMID 12808131]; H2AC11 (BIND) [PMID 12808131]; H2AC13 (BIND) [PMID 12808131]; H2AC14 (BIND) [PMID 12808131]; H2AC15 (BIND) [PMID 12808131]; H2AC16 (BIND) [PMID 12808131]; H2AC17 (BIND) [PMID 12808131]; H2AC20 (BIND) [PMID 11799066, 11799067, 12808131, 15706352, 15731768]; H2AC25 (BIND) [PMID 11799066, 11799067, 15706352, 15731768]; H2AC4 (BIND) [PMID 11799066]; H2AC6 (BIND) [PMID 11799066, 11799067, 12808131]; H2AC8 (BIND) [PMID 11799066]; H2AX (BIND) [PMID 12808131]; H2BC10 (BIND) [PMID 12808131]; H2BC11 (BIND) [PMID 11799066, 11799067, 12629508, 12808131]; H2BC13 (BIND) [PMID 11799066, 11799067]; H2BC14 (BIND) [PMID 12808131]; H2BC15 (BIND) [PMID 12808131]; H2BC17 (BIND) [PMID 12808131]; H2BC21 (BIND) [PMID 12808131]; H2BC4 (BIND) [PMID 12808131]; H2BC6 (BIND) [PMID 12808131]; H2BC7 (BIND) [PMID 12808131]; H2BC8 (BIND) [PMID 12808131].
E2F1 interacts with HAVCR1 (BIND) [PMID 15706352]; HAX1 (BIND) [PMID 12808131]; HBB (BIND) [PMID 11799067, 15574337]; HBE1 (BIND) [PMID 11799067, 15574337]; HCFC1 (IntAct/DIP/BioGRID) [PMID 17612494, 20622854]; HDAC1 (IntAct/DIP/BioGRID/HPRD) [PMID 9468139, 9468140, 10734134, 10888886, 17980157, 26468294]; HDAC3 (BIND/HPRD) [PMID 15706352, 17255939]; HDAC6 (BIND) [PMID 12808131]; HDAC7 (BIND) [PMID 11799066, 11799067]; HERPUD1 (BIND) [PMID 11799067, 15706352]; HESX1 (BIND) [PMID 10766737, 11799067]; HEY1 (BIND) [PMID 11799067, 15706352]; HIF1A (BIND) [PMID 11799067, 15706352, 15731768]; HILPDA (BIND) [PMID 12808131]; HIPK2 (BIND) [PMID 11799067]; HIRA (BioGRID) [PMID 23602572]; HLA-A (BIND) [PMID 11799066, 11799067]; HLTF (BIND) [PMID 12808131]; HMGB1 (BIND) [PMID 12808131]; HMGB3 (BIND) [PMID 11799066, 11799067]; HMOX1 (BIND) [PMID 11799066, 11799067]; HNRNPA1 (BIND) [PMID 12808131]; HNRNPDL (BIND) [PMID 12808131]; HNRNPK (BIND) [PMID 12808131]; HNRNPUL1 (BIND) [PMID 12808131].
E2F1 interacts with HOOK2 (BIND) [PMID 12808131]; HOXA1 (BIND) [PMID 11799067]; HOXA10 (BIND) [PMID 11799067]; HOXA11 (BIND) [PMID 11799067]; HOXA13 (BIND) [PMID 11799067]; HOXA3 (BIND) [PMID 11799067]; HOXA5 (BIND) [PMID 11799067]; HOXA6 (BIND) [PMID 11799067]; HOXA7 (BIND) [PMID 11799067]; HOXA9 (BIND) [PMID 11799067]; HOXC10 (BIND) [PMID 11799066, 11799067]; HOXC8 (BIND) [PMID 11799066, 11799067]; HPSE2 (BIND) [PMID 10766737, 11799067]; HS6ST3 (BIND) [PMID 11799067]; HSD17B4 (BIND) [PMID 12808131]; HSD17B7 (BIND) [PMID 11799066, 11799067, 15706352, 15731768]; HSDL2 (BIND) [PMID 11799067]; HSP90B1 (BIND) [PMID 12808131]; HSPA8 (BIND) [PMID 12808131]; HSPE1 (BIND) [PMID 12808131]; HTATIP2 (BIND) [PMID 12808131]; HUS1 (BIND) [PMID 12808131]; IARS1 (IntAct) [PMID 34591642]; IDH2 (IntAct) [PMID 34591642]; IDH3B (BIND) [PMID 10766737, 11799067, 12808131].
E2F1 interacts with IER5L (BIND) [PMID 11799067]; IFI16 (IntAct) [PMID 12894224]; IFNGR1 (BIND) [PMID 12808131]; IFNW1 (BIND) [PMID 11799067]; IGBP1 (BIND) [PMID 12808131]; IGF1 (BioGRID) [PMID 14681231]; IGF2 (BIND) [PMID 11799067, 15574337]; IGF2-AS (BIND) [PMID 11799067, 15574337]; IGF2BP2 (IntAct) [PMID 34591642]; IGF2BP3 (IntAct) [PMID 34591642]; IGFBP2 (BIND) [PMID 11799067, 15619620]; IGFBP6 (BIND) [PMID 11799066, 11799067]; IK (IntAct) [PMID 34591642]; IKBKG (BIND) [PMID 11799066, 11799067]; IL1B (BIND) [PMID 11799067, 15619620]; IL3 (BIND) [PMID 15706352]; IL4 (BIND) [PMID 15706352]; IL5 (BIND) [PMID 15706352]; IL9 (BIND) [PMID 15706352]; ING1 (BIND) [PMID 11799067]; IPO8 (BIND) [PMID 11799066, 11799067]; IRAK1 (BIND) [PMID 11799066, 11799067]; IRF1 (BIND) [PMID 15706352]; ITGB3BP (BIND) [PMID 11799066, 11799067, 12808131, 15706352, 15731768]; ITPR3 (BIND) [PMID 11799066, 11799067].
E2F1 interacts with JMJD1C (BIND) [PMID 10766737, 11799067]; JPH2 (BIND) [PMID 10766737, 11799067]; JPT1 (BIND) [PMID 12629508]; JUN (BIND) [PMID 11799066, 11799067, 15706352, 15731768]; KAT14 (IntAct/BioGRID) [PMID 35140242]; KAT2A (IntAct/BioGRID) [PMID 11418595, 20972224, 24502362, 35140242, 36292703]; KAT2B (IntAct/BioGRID) [PMID 15123636, 19188449, 23001041, 24112038, 24502362, 35140242]; KAT5 (BioGRID/HPRD) [PMID 15121871, 17255939]; KATNAL1 (BIND) [PMID 11799067]; KCNA3 (BIND) [PMID 12629508]; KCNAB1 (BIND) [PMID 10766737, 11799067]; KCNAB2 (BIND) [PMID 11799066, 11799067, 15706352, 15731768]; KCNH4 (BIND) [PMID 12808131]; KCNJ12 (BIND) [PMID 10766737, 11799066, 11799067]; KDM1A (BioGRID) [PMID 20603083, 21320024]; KDM2A (BioGRID) [PMID 25029110]; KDM5A (BIND) [PMID 12808131]; KEAP1 (BIND) [PMID 12808131]; KHSRP (BIND) [PMID 12808131]; KIF11 (BIND/IntAct) [PMID 12808131, 34591642]; KIF15 (BIND) [PMID 12808131]; KIF20B (BIND) [PMID 12808131]; KIF22 (BIND) [PMID 12808131]; KLF5 (BIND) [PMID 11799067]; KLF6 (BioGRID) [PMID 18521079].
E2F1 interacts with KRT6B (BIND) [PMID 11799066, 11799067]; KRT8 (BIND) [PMID 11799066, 11799067]; L3MBTL3 (IntAct/DIP/BioGRID) [PMID 17517653, 29691401]; LACTB (BIND) [PMID 12629508]; LAGE3 (BIND) [PMID 12808131]; LAMA3 (BIND) [PMID 11799066, 11799067]; LAMA4 (BIND) [PMID 11799066, 11799067]; LAMTOR5 (BioGRID) [PMID 23352642]; LAPTM4A (BIND) [PMID 11799067, 12808131, 15619620]; LAS1L (BIND) [PMID 11799066, 11799067]; LATS1 (BIND) [PMID 12808131]; LBX1 (HPRD) [PMID 17255939]; LEF1 (BioGRID) [PMID 17980157]; LGALS8 (BIND) [PMID 11799066, 11799067, 15706352, 15731768]; LHX4 (BIND) [PMID 11799066, 11799067, 15706352, 15731768]; LIMS1 (BIND) [PMID 11799067, 15619620]; LINC02913 (BIND) [PMID 11799067]; LMO1 (BIND) [PMID 11799067, 15574337]; LMO7 (BIND) [PMID 11799067]; LRBA (BIND) [PMID 11799067]; LRCH4 (BIND) [PMID 12808131]; LRP1B (BIND) [PMID 11799067, 15619620]; LRRC17 (BIND) [PMID 11799067]; LSM1 (BIND) [PMID 12808131]; LSM5 (BIND) [PMID 11799067].
E2F1 interacts with LTB4R2 (BIND) [PMID 11799067, 15706352, 15731768]; LTF (BIND) [PMID 10766737, 11799067]; MAD2L1 (BIND) [PMID 12808131, 15306814]; MAD2L2 (BIND) [PMID 12808131]; MAEA (BIND) [PMID 12808131]; MAGEA11 (BioGRID) [PMID 23853093, 27720894]; MAGEA12 (BIND) [PMID 11799066, 11799067]; MAGEC2 (BIND) [PMID 11799066, 11799067]; MAGEF1 (BIND) [PMID 12629508, 12808131]; MAGOHB (IntAct) [PMID 34591642]; MAN1A2 (BIND) [PMID 11799066, 11799067, 15706352, 15731768]; MANF (BIND) [PMID 10766737, 11799067]; MAP1A (BIND) [PMID 11799066, 11799067]; MAP2K7 (BIND) [PMID 12808131]; MAP3K1 (BIND) [PMID 15706352]; MAP3K7 (BIND) [PMID 11799066, 11799067]; MAP4K5 (BIND) [PMID 12808131]; MAPK7 (BIND) [PMID 12808131]; MAPKAPK3 (BIND) [PMID 10766737, 11799067]; MARS1 (BIND) [PMID 11799066, 11799067]; MAT2A (BIND) [PMID 12808131]; MBD4 (BIND) [PMID 12808131]; MBIP (IntAct/BioGRID) [PMID 35140242]; MBNL1 (BIND) [PMID 12808131]; MCF2L (BIND) [PMID 11799067].
E2F1 interacts with MCL1 (BIND) [PMID 11799066, 11799067, 15706352, 15731768]; MCM3 (BIND) [PMID 12808131]; MCM5 (BIND) [PMID 12808131]; MCPH1 (IntAct/BioGRID) [PMID 18660752, 23001041, 23697381]; MDFI (BIND) [PMID 11799066, 11799067]; MDFIC (BIND) [PMID 11799067]; MDH2 (BIND) [PMID 11799067]; MDM1 (BIND) [PMID 12808131]; MDM2 (BIND/BioGRID/HPRD) [PMID 11799066, 11799067, 16170383, 16374512, 18754770, 32453417]; MDM4 (BIND/BioGRID/HPRD) [PMID 12532331]; ME1 (BIND) [PMID 11799066, 11799067]; MECP2 (BIND) [PMID 11799066, 11799067]; MED13 (BIND) [PMID 10766737, 11799066, 11799067]; MEIS1 (BIND) [PMID 11799067, 12629508, 15619620]; MELK (BIND) [PMID 11799067]; MEN1 (BIND) [PMID 11799067, 15574337]; MET (BIND) [PMID 11799067]; METAP2 (BIND) [PMID 11799066, 11799067]; METTL2B (BIND) [PMID 11799067]; MFAP1 (BIND) [PMID 11799066, 11799067, 12629508]; MFGE8 (BIND) [PMID 11799066, 11799067]; MGA (BioGRID) [PMID 12748276]; MGAT2 (BIND) [PMID 11799067]; MIGA2 (BIND) [PMID 11799067]; MINDY3 (BIND) [PMID 10766737, 11799067].